Organism: Macaca mulatta
Source: Gene Ontology annotations
Aspect: biological process
Evidence codes: IEA electronic annotation

Genes annotated directly (2):
- AZIN2 (antizyme inhibitor 2): involved in, IEA
- ATP2C1 (ATPase secretory pathway Ca2+ transporting 1): involved in, IEA

GO term: trans-Golgi network membrane organization
A process which results in the assembly, arrangement of constituent parts, or disassembly of a trans-Golgi network membrane.
Identifier: GO:0098629
Parent terms: is a membrane organization
